Organism: Homo sapiens
Source: miEAA, GO Annotations indirect mature

microRNAs (20):
- hsa-miR-548g-3p
- hsa-miR-3664-3p
- hsa-miR-181a-5p
- hsa-miR-670-3p
- hsa-miR-548av-3p
- hsa-miR-4433a-3p
- hsa-miR-1-3p
- hsa-miR-892a
- hsa-miR-484
- hsa-miR-6740-3p
- hsa-let-7e-5p
- hsa-miR-195-5p
- hsa-miR-339-5p
- hsa-miR-206
- hsa-miR-16-5p
- hsa-miR-15b-5p
- hsa-miR-4768-3p
- hsa-miR-15a-5p
- hsa-miR-4711-3p
- hsa-miR-6867-5p

microRNA set: phosphogluconate dehydrogenase (decarboxylating) activity (GO:0004616)
